Organism: Arabidopsis thaliana
Source: Gene Ontology annotations
Aspect: molecular function
Evidence codes: EXP inferred from experiment; IBA biological aspect of ancestor; IEA electronic annotation; TAS traceable author statement

Genes annotated directly (2):
- AT1G21440 (Phosphoenolpyruvate carboxylase family protein): enables, IEA
- ICL: enables, TAS PMID:10805817; EXP PMID:15272001; IEA; IBA

GO term: isocitrate lyase activity
Catalysis of the reaction: isocitrate = glyoxylate + succinate.
Identifier: GO:0004451
Parent terms: is a oxo-acid-lyase activity
